Transcription factor: ZNF577 (zinc finger protein 577)
Species: Homo sapiens
Database: ChEA3 tissue library, colon
Content: genes co-expressed with the factor in samples of this tissue

Co-expressed genes (300):
BBS1, ZNF226, RP11-849H4.2, PLPBP, ZNF606, RNPC3, RP11-77K12.1, FSAF1, ANKMY1, DCAF6, NUDT16L2P, GALT, C1orf210, OXNAD1, ZFP64, TMEM134, LINS1, NDUFA7, TAMM41, CAAP1, CCDC159, RP11-20I23.3, ATAT1, COG1, DR1,
ATP23, B3GNT8, RSBN1L, C9orf152, SFXN5, TMSB4XP4, RP11-561C5.4, RP11-255H23.2, MFSD8, ZNF507, AC104532.2, COPS5, AC004980.7, C14orf119, EMC4, ZNF682, PCTP, RNF5, ISCA1, RP11-244H3.4, COMMD7, NDUFC2-KCTD14, TMEM143, ABCC11, TMED5,
PRR15L, DNAJC15, MARCHF3, SMIM19, ABHD14B, ZNF767P, RP11-80H5.5, SPIB, AC011513.3, MANSC1, STAM2, AUP1, NPHP3-ACAD11, NAA16, F8A3, DSCAML1, CCL15-CCL14, UBE2L5, PIN1, AC241585.1, PLPP6, SYNJ2BP-COX16, STPG1, BOLA3, TMEM69,
TSLIG1, PPDPF, TRIP4, CHMP6, TTC33, ETFRF1, SIDT1, SLC29A3, CXCL14, DCAKD, PDSS2, NR2C1, LRRC24, CUX1, ST3GAL6, GPR160, CCDC7, PRSS3, OST4, RETREG3, TMEM98, HOXA3, MCEE, WASH3P, ZNRF2,
FOLR2, RP4-613B23.5, NBR2, GSS, ZNF691, APBA3, RNF146, ZNF576, ATF1, SLC38A6, SLC25A53, SUCLG1, REEP4, GAL3ST2, C1orf52, POLR2I, SPRYD4, NXPE4, AP3S2, POMK, BORCS8-MEF2B, ASCC1, NDUFA3, CCNT2, RP5-874C20.8,
MRPL34, RP11-371E8.4, C20orf96, MRPL43, SLC35A4, TMEM72, FARS2, CDPF1, CAMTA1, DDX20, PEDS1, ZNF706, PIAS1, ATP5PF, TCHP, ECD, RPS27L, GTF2E1, ZNF346, IAH1, PTPDC1, TENT2, GOLGA7, OTUD7A, RP11-26J3.4,
PIK3R2, RPH3AL, FXYD1, IQSEC2, CYTH1, C19orf53, CDADC1, METAP1, SUPT3H, ZP3, CAPN13, BLOC1S4, CCDC92B, NOL7, CD160, SPIDR, DFFB, ZCCHC10, GRHL2, ATOH1, POU2F1, PEX16, RP1-169K13.3, HACE1, TMEM230,
LAMTOR1, MAP1LC3A, TBCK, PKN2, COPE, LXN, SQOR, OTUB1, PEX14, LGALS3, DOP1A, TBC1D31, OLFML3, ALG9, DHX35, ATXN1, METTL14, C12orf43, GANC, TTLL4, ALDH2, RP11-404P21.8, GPR35, SPA17, DTNBP1,
RBKS, C19orf67, PIP4K2C, MTG1, STX5, RDH5, ZNF687, ANO7L1, PPIL6, GPR34, ZSWIM1, STX8, INTS4, PSTK, TRMT2B, KXD1, TMEM171, MIF4GD, ABHD8, TMLHE, CPT2, OGDH, GLOD5, ZNF232, TPP1,
CARINH, MKRN2OS, PIN4, TCN2, FLYWCH2, COA4, FAXDC2, SH3BGRL3, COX6C, SGK3, ABHD11, SUGT1, SNURF, ANG, ZNHIT6, GARIN5A, CDK2AP2, TAPBP, NDUFA12, RP11-196G11.1, MTERF1, SIRT7, MTRR, ELF2, SPRTN,
ORC3, HYKK, BIN3, AC009237.8, EIF2B1, POU4F2, HECTD2, SOX30, NRF1, PHGR1, ZNF71, TRIM38, ADGRF3, ZNF341, EXOSC3, ARID4B, RAB2A, CH507-9B2.1, ATP6AP1, RP11-497H16.7, USP30, FKBP2, SCML4, CHCHD5, BFAR,
BRME1, ZSCAN16, ARMCX4, PFN1, BTD, DPY19L2P3, DNAJC17, SUPT7L, TRIM3, NMNAT3, ZNF649, STOML1, STARD5, ABCC10, SLC35E2A, BRK1, UBA5, TBC1D10A, DAD1, NELFE, CRYBA2, ARL6IP6, ABHD13, OARD1, SLC51B
